Organism: Gallus gallus
Source: Gene Ontology annotations
Aspect: biological process
Evidence codes: IEA electronic annotation

Genes annotated directly (1):
- PLK1 (polo like kinase 1): involved in, IEA

GO term: positive regulation of mitotic nuclear envelope disassembly
Any process that activates or increases the frequency, rate or extent of mitotic nuclear envelope disassembly.
Identifier: GO:1905559
Synonyms: positive regulation of mitotic nuclear envelope breakdown; positive regulation of mitotic nuclear envelope catabolism; positive regulation of mitotic nuclear envelope degradation; up regulation of mitotic nuclear envelope breakdown; up regulation of mitotic nuclear envelope catabolism; up regulation of mitotic nuclear envelope degradation
Parent terms: is a positive regulation of cellular component organization; is a positive regulation of cell cycle process; is a regulation of mitotic nuclear envelope disassembly
Regulates: positively regulates mitotic nuclear membrane disassembly
